Organism: Saccharomyces cerevisiae S288C
Source: Alliance of Genome Resources disease annotations
Evidence codes: IEA electronic annotation

Associated genes (2):
- CTA1 (catalase A): marker via orthology, IEA based on CAT (Hsa)
- CTT1 (catalase T): marker via orthology, IEA based on CAT (Hsa)

Further genes annotated to more specific terms (1):
- MIF2 (Mif2p)

Disease: Raynaud disease
A peripheral vascular disease that is characterized by bilateral Raynaud phenomenon, the abrupt onset of digital paleness or cyanosis in response to cold exposure or stress.
Identifier: DOID:10300
Synonyms: hereditary cold fingers; Raynaud's disease; Raynaud's syndrome; Raynaud phenomenon; Raynauds disease
Parent terms: is a peripheral vascular disease
Child terms with annotated genes: CREST syndrome (1)
